GO term: negative regulation of muscle cell differentiation
Species: Caenorhabditis elegans
Database: Gene Ontology annotations
Description: Any process that stops, prevents, or reduces the frequency, rate or extent of muscle cell differentiation.
Identifier: GO:0051148
Synonyms: down regulation of muscle cell differentiation; down-regulation of muscle cell differentiation; downregulation of muscle cell differentiation
Parent terms: is a negative regulation of cell differentiation; is a regulation of muscle cell differentiation
Regulates: negatively regulates muscle cell differentiation
Aspect: biological process
Evidence codes: IGI genetic interaction; IMP mutant phenotype

Genes annotated directly (1):
- mex-3 (Growth-regulating factor;K Homology domain-containing protein): involved in, IGI with par-1, skn-1 PMID:8861905; IMP PMID:8861905
